# classical-complement-pathway C3/C5 convertase complex

Organism: Macaca mulatta
Source: Gene Ontology annotations
Aspect: cellular component
Evidence codes: IBA biological aspect of ancestor

A heterodimeric protein complex that catalyzes the cleavage of complement components C3 and C5, and acts in the classical pathway of complement activation; consists of one monomer of C2a and one monomer of C4b; C2a is the catalytic subunit, but cannot catalyze cleavage alone.

Genes annotated directly: part of, IBA (10):
A2ML1 C3 C5 CD109 LOC714514 LOC716834 LOC721200 LOC722294 LOC722305 LOC723314

Identifier: GO:0005601
Parent terms: is a extracellular protein-containing complex; is a catalytic complex
